G protein-coupled GABA receptor activity
Xenopus laevis, Gene Ontology annotations

Combining with the amino acid gamma-aminobutyric acid (GABA, 4-aminobutyrate) and transmitting the signal across the membrane by activating an associated G-protein; promotes the exchange of GDP for GTP on the alpha subunit of a heterotrimeric G-protein complex.

Identifier: GO:0004965
Synonyms: G-protein coupled GABA receptor activity
Parent terms: is a G protein-coupled receptor activity; is a GABA receptor activity
Aspect: molecular function
Evidence codes: IEA electronic annotation

Genes annotated directly (3):
- gabbr1.L (gamma-aminobutyric acid (GABA) B receptor, 1 L homeolog): enables, IEA
- gabbr1.S (gamma-aminobutyric acid (GABA) B receptor, 1 S homeolog): enables, IEA
- gpr156.S (G protein-coupled receptor 156 S homeolog): enables, IEA
